Organism: Mus musculus
Source: Enrichr library Allen Brain Atlas
Set type: genes expressed above or below the brain average in a brain structure
Resource: http://www.brain-map.org/

Up-regulated or higher (301):
Actbl2, Actn2, Adgrv1, Adh4, Adra2b, Akr1b10, Aldh1a1, Aldh1l1, Amtn, Angpt4, Ankrd24, Apln, Apoc4, Aqp2, Arhgef15, Asl, Atxn1, Avil, Awat2, Axin2, Baiap3, Bbs4, Bend6, Bnc2, Bnip2,
Btbd16, Btn2a2, C19ORF40, C1ORF189, C1ql2, C20ORF96, C8ORF76, Cabyr, Cachd1, Cacna2d2, Calcrl, Carmil3, Cavin4, Cbln4, Ccdc17, Ccl1, Ccl28, Cd83, Cdc7, Cdh24, Cdhr4, Cdkl1, Ces5a, Cfap100, Cftr,
Chaf1b, Chrna3, Chrna4, Chrnb3, Clcnkb, Cldn7, Clgn, Clptm1l, Col11a1, Col15a1, Col16a1, Cpxm2, Crebl2, Crebzf, Crybb2, Cubn, Cxcl2, Cxcl5, Cygb, Cysltr2, Ddc, Ddx4, Disp1, Disp2, Dnaaf19,
Dnajc27, Dock7, Dpy19l2, Drd2, Dsg3, Dsg4, Dydc1, Dzip3, Ece2, Efcab5, Efhc1, Eml2, Emx1, En1, Endod1, Epha8, Ephb1, Eps8l1, Esrrb, Etfa, Exd1, Fam169a, Fam184a, Fcrl1, Ffar3,
Foxa1, Foxj1, Fxyd3, Gabrr1, Gata3, Gch1, Gjd3, Gjd4, Glra3, Gpc5, Grip2, Gucy2c, H2ac15, Hjurp, Hmgcll1, Hoxb8, Icmt, Ifna4, Igfals, Igsf10, Il33, Il4ra, Il9r, Ildr1, Invs,
Irx2, Isl2, Kcnd3, Kcnh8, Kcnk18, Kif15, Kif6, Klhl1, Kntc1, Krt16, Krt81, Lct, Lctl, Lef1, Lims2, Lix1, Lrit1, Lrrc36, Lrrc3b, Lrrc43, Lrrc61, Lsm5, Ltbp3, Lypd6b, Lyzl4,
Mab21l1, Maob, Map4k2, Mapk15, Ebf3, Mboat1, Mef2a, Mobp, Mos, Mpl, Mthfs, Mtmr2, Nbas, Nek3, Nell1, Nol7, Nova1, Npas1, Npas3, Npnt, Nr2f6, Nrip2, Nrk, Nsun4, Ntn1,
Ntsr1, Nxt2, Odad2, Odf4, Opalin, Oplah, Opn1sw, Oprd1, Or51b6, Or6n1, Osbpl9, Otx2, Pank2, Pax3, Pax5, Pcdh18, Pcdhb3, Pdcl2, Pglyrp1, Pigl, Pip5kl1, Pitx2, Pkib, Plac8l1, Plb1,
Plcxd2, Plcxd3, Plekhg1, Plscr5, Poc1b, Postn, Pou4f1, Ppie, Ppil6, Ppm1n, Ppp1r27, Ppp3r2, Prc1, Prmt2, Prss41, Psd4, Ptgds, Ptger2, Ramp1, Ranbp6, Rasl10a, Rcan2, Rfx6, Rfx7, Ripor3,
Rit2, Rnase11, Rnase12, Rps8, Rwdd3, S1pr3, Scgb3a2, Sema3f, Sema4g, Sema6a, SERPINB4, Setdb1, Shd, Slc10a2, Slc10a4, Slc17a6, Slc17a8, Slc18a2, Slc22a16, Slc37a2, Slc5a12, Slc6a11, Slc6a3, Slc6a4, Slc8a3,
SLCO1B3, Slco4c1, Slitrk6, Sncg, Sp1, Spc24, Spdef, Specc1, Spin4, Spink1, Spo11, Srpk3, Tacr3, TAS2R16, Tcf7l2, Tdp1, Teddm1a, Th, Thbs1, Tlcd2, Tm4sf20, Tmem154, Tmem212, Tmprss3, Tph1,
Tph2, Traf4, Tspan2, Tst, Ttc16, Ttll10, Ttn, Ttpa, Tubgcp3, Txndc8, Tyrp1, Uap1l1, Ube2e1, Ubqln2, Ugt2a2, Vamp1, Vamp4, Vma12, Vwa5b2, Wdr73, Wwp2, Xrcc3, Zfp14, Zfp467, Zfpm2,
ZNF726

Down-regulated or lower (300):
Spata20, Hnrnpf, Pan3, Slc3a2, Ptprr, Sel1l3, Adgra2, Trp53inp1, Bcorl1, Ubxn6, Fjx1, Arx, Nab2, Snrnp27, Exosc6, Rbm19, Ints7, C3ORF38, Zbtb7c, Alkbh8, Hspa14, Tmtc1, Tssk3, Mbtd1, Ssh2,
Actn4, Ascc2, Ubl4a, Hip1, Polr3c, Dlgap1, Hrh1, Mpig6b, Klk7, Sp110, Ivns1abp, Arhgap25, Manbal, Dnmbp, MORC2, Psmd8, Rab3b, Ephx1, E2f8, Nlrp10, Lancl2, Nsd1, Rc3h1, Dzip1l, Ddah2,
Tsen34, Ess2, Bcr, Cetn2, E2f3, Fbxl6, C17ORF70, Kmo, Tbl1x, Lrrc8a, Gba2, Fam120a, Fbn2, Csrnp2, Gtf3c4, Hipk3, Nphp4, Lcp1, Yap1, Fscn2, Fuca2, Macrod2, Tmem9b, Arid1a, Csnk2b,
Dsc2, Naa16, Sema3a, Mapk4, Cant1, Slc31a1, Atg4a, Parp3, Crk, Mmrn2, Rassf7, Bcat2, Gmip, Tbx10, Baz2a, Tm6sf1, Pak2, Sec63, Rab22a, Gabrg3, Lmo7, HIST1H2BI, Mcoln3, Dars2, Ca12,
F11r, Nfe2, Creb1, Nuf2, Larp1, Snx8, Crhr2, C16ORF92, Noc2l, Galnt11, Chrm4, Mylpf, Tmem215, Trmt5, Rundc1, Mrpl27, Gpr45, Gcc2, Abhd2, Dhrs1, Zbed3, Seh1l, Cdc34, Cnot1, Anxa7,
Zfp637, Arid5a, ZNF623, Hic1, Fancg, Efna1, Xpa, Slc6a6, Grpr, Tomm6, Ipo13, Carm1, Tipin, Ppp1r3g, Cpsf3, Trim25, Mlec, Hs6st3, Rnaseh2c, Pycr1, Txn1, Cpb2, Saa1, Sptlc1, Dscam,
Tusc2, Gtf2h4, Bcl2l11, Bnc1, Zfp148, Otol1, Spata2l, Tgfb1i1, Msh4, Krt28, C19ORF43, Med10, Cdx2, Atf6, Tmem88, Rfc5, Prlhr, Ncoa2, Rmnd1, Gmeb1, Rgs19, Prkcz, Marveld2, F7, Cdk19,
Son, Homer2, Map3k11, Pag1, Pex5, Rnf121, Slc25a22, Fgd2, Armc8, Lrriq1, Crh, Mcee, Mindy4, Mcrs1, Guca1b, Fbxo8, Polr1h, Tcf4, Pcdhga1, Sorbs2, Pik3r1, Gtf2a1, Homer3, P2ry6, Mixl1,
Eloc, Pip5k1b, Nfia, Eefsec, Dbx2, Ror2, Per1, Xirp1, Rnps1, Fbxo46, Rnf167, Clic5, Sap18, Cyb561d1, Usp3, Cry2, Hpgds, Crtc2, Nme3, Cntd1, Npas4, Otulinl, Rbm14, Tm2d2, Poc1a,
Pds5b, Nab1, Top2b, Zcchc8, Ciz1, Ptpn6, Plbd1, Hinfp, Kng1, Dlx2, Lgals12, Rnf40, Cd37, Jund, Pnrc2, Lins1, Nagk, Nuak1, Egln2, Prokr2, Pcna, Prkci, Tex22, KIAA0247, Zfand5,
Cdrt4, Top3b, Vta1, Evi2b, Stk10, Slco1c1, Usp16, Myh4, Furin, Fem1a, Cr1l, Ndst1, Dhrs7, Mettl6, Bckdk, Tomm70a, Aspdh, Cdk5, St6galnac6, Lhx6, Mms19, Thop1, Ppp1ca, Samd4b, Lima1,
Fndc3b, Cnot4, Ppid, Sf3a1, Stn1, Ybx1, Paics, Ercc4, Krt23, Rtl3, Fam178b, Slc35b3, Tpp1, Acap3, Osgin1, Dhcr7, Isx, Ryr1, Cd300ld, UGT2B10, Slc35a4, Vps72, Mgat4a, Tmem237, Hivep3

Set: Midbrain, motor related
